GO term: cytoplasmic translational elongation
Species: Xenopus tropicalis
Database: Gene Ontology annotations
Description: The successive addition of amino acid residues to a nascent polypeptide chain during protein biosynthesis in the cytoplasm.
Identifier: GO:0002182
Parent terms: is a translational elongation; part of cytoplasmic translation
Child terms with annotated genes: rescue of stalled cytosolic ribosome (12); CAT tailing (1)
Aspect: biological process
Evidence codes: IEA electronic annotation

Genes annotated directly (2):
- rplp2l (60s acidic ribosomal protein p2 like): acts upstream of or within, IEA
- rplp2 (ribosomal protein lateral stalk subunit P2): acts upstream of or within, IEA

Further genes annotated to more specific terms (12):
- hbs1l (HBS1 like translational GTPase)
- klhdc10 (kelch domain containing 10)
- ltn1 (listerin E3 ubiquitin protein ligase 1)
- nemf (nuclear export mediator factor)
- pelo (pelota homolog)
- rack1 (receptor for activated C kinase 1)
- rnf25 (ring finger protein 25)
- saysd1 (SAYSVFN motif domain containing 1)
- skic8 (SKI8 subunit of superkiller complex)
- trip4 (thyroid hormone receptor interactor 4)
- usp10 (ubiquitin specific peptidase 10)
- znf598 (zinc finger protein 598)
